Organism: Candidozyma auris
Source: Gene Ontology annotations
Aspect: molecular function
Evidence codes: IEA electronic annotation

Genes annotated directly (2):
- B9J08_002974: enables, IEA
- B9J08_004448: enables, IEA

GO term: solute:proton symporter activity
Enables the transfer of a solute or solutes from one side of a membrane to the other according to the reaction: solute(out) + H+(out) = solute(in) + H+(in).
Identifier: GO:0015295
Synonyms: solute:hydrogen symporter activity
Parent terms: is a proton transmembrane transporter activity; is a solute:monoatomic cation symporter activity
